Organism: Homo sapiens
Source: Harmonizome dataset Reactome Pathways 2024
Set type: pathway
Association: protein-pathway associations from curated pathways
Measurement: association by literature curation

Genes (312):
ACTB CLSPN RUVBL1 ASCC1 POLR2J HUS1 TDP2 RAD17 NHEJ1 POLL CCNH ABL1 TOP3A APEX1 LIG1 UBA7 SLX4 BARD1 INO80C SPRTN SIRT6 H2AC14 RNF111 COPS7B RAD51C
H2BC11 RAD18 XRCC4 INO80 RFC5 RAD1 H2BC3 KPNA2 UBE2I ERCC8 POLE2 POLD4 H2AC7 SUMO1 CHD1L PRKDC AQR FAAP100 ACD UIMC1 BRIP1 RTEL1 FANCI RAD52 EYA1
RHNO1 BAZ1B UBE2T H2BC4 POLR2A PPP4C ABRAXAS1 POLE3 GEN1 REV1 RPA1 KDM4A RNF168 TFPT POLB H4C1 RBBP8 H2BC15 SLX1A SUMO2 RCHY1 H2AC20 PRPF19 ERCC2 CCNA1
H2AC4 MAD2L2 UBA52 ATR FAN1 PIAS3 RAD23B USP10 PARP1 H2BC17 BLM H2BC12L RNF8 BRCC3 FANCG ASCC2 UBB CENPX EME1 COPS4 CHEK2 ERCC3 CUL4A COPS6 FANCA
ERCC4 ERCC6 MUS81 MSH2 MUTYH DTL H2AZ2 COPS8 SMARCA5 POT1 H2BC13 FIRRM PPIE RNF4 WRN H2BC1 RAD51AP1 POLN SEM1 NBN KAT5 MAPK8 POLK PALB2 ACTR8
USP45 LIG3 POLR2H TP53 TOPBP1 TERF2IP DCLRE1C MPG TDP1 CHEK1 COPS5 UNG H2AX POLE PIAS1 NEIL2 TERF1 RPA3 ALKBH3 XRCC3 PMS2 XRCC2 DCLRE1A RAD9B PCLAF
UBE2V2 MDC1 GTF2H5 POLR2B H2BC5 MCRS1 DDB2 DNA2 POLD2 PPP4R2 H2AJ RAD50 NPLOC4 POLR2L HERC2 POLQ TRIM25 VCP EYA2 RFC4 H2BC26 PAXIP1 RAD51D NFRKB CUL4B
YY1 FTO GTF2H2 FAAP24 MRE11 POLR2E ISY1 UBXN1 ADPRS PNKP TIMELESS NSD2 MLH1 MSH3 UFD1 RMI1 BABAM1 H2AB1 POLH RFC2 ATRIP RAD23A LIG4 RFC3 CDK7
RMI2 UBE2L6 BAP1 H3-4 DDB1 H2BC9 CCNA2 ATM GTF2H3 USP1 RPA2 EME2 POLE4 ACTR5 POLR2I COPS2 POLM NEIL3 GPS1 XAB2 FANCD2 RAD9A FEN1 UBE2N COPS7A
RAD51B INO80E RAD51 INO80D PARG POLD1 POLI ASCC3 WDR48 RBX1 BRCA1 INO80B POLR2C UBC MGMT XPC DCLRE1B FANCL BABAM2 FAAP20 TIPIN PPP5C XRCC5 COPS3 TP53BP1
APBB1 UVSSA H2AC18 FANCE FIGNL1 XPA SMUG1 UBE2B ALKBH2 RIF1 MNAT1 H2BC21 FANCC USP7 TCEA1 H2AC6 TDG BRCA2 ACTL6A EYA3 MBD4 SUMO3 RPS27A EXO1 FANCM
PARP2 POLR2K CDK2 POLR2F CETN2 POLD3 FANCB GTF2H4 MSH6 CENPS-CORT ERCC5 RFC1 ZNF830 PIAS4 OGG1 KDM4B H2BC14 SPIDR NTHL1 XRCC1 ISG15 TINF2 POLR2G FANCF POLR2D
EYA4 NEIL1 REV3L ALKBH5 ELL XRCC6 ERCC1 H2BC12 GTF2H1 TERF2 PCNA USP43

Gene set: DNA Repair
The process of restoring DNA after damage. Genomes are subject to damage by chemical and physical agents in the environment (e.g. UV and ionizing radiations, chemical mutagens, fungal and bacterial toxins, etc.) and by free radicals or alkylating agents endogenously generated in metabolism. DNA is also damaged because of errors during its replication. A variety of different DNA repair pathways have been reported that include direct reversal, base excision repair, nucleotide excision repair, photoreactivation, bypass, double-strand break repair pathway, and mismatch repair pathway. (Gene Ontology, GO_0006281)
Link: https://reactome.org/PathwayBrowser/#/R-HSA-73894
